TBX21 (T-box transcription factor 21)
Homo sapiens, ChEA3 tissue library, circulatory

Content: genes co-expressed with the factor in samples of this tissue

Co-expressed genes (300):
PRF1, TRGC1, RGS17P1, RP13-228J13.6, NAP1L4P1, GPR171, TIGIT, RP11-30K9.7, TRPM2, SGPP2, MRNIP, TRGV2, DUSP2, EOMES, GPR84, APOC2, GTF2IRD1P1, APOC1P1, RP11-347J14.4, NAMPTP1, CTB-88F18.3, SH2D1A, UTS2, FRG1KP, RP11-502F1.2,
KBTBD8, TREM2, TMEM52B, NELL2, RAC1P1, PTPN6, AC074019.2, APOBEC3H, TRAPPC2B, G0S2, XXBAC-BCX105G6.12, UBBP3, FGR, HSBP1P2, LGALS2, RP11-566K19.12, RP11-497K15.1, LPAL2, MISFA, PRMT9, HLA-DRB6, RP3-399J4.2, TRGC2, RPS27P27, RP11-183C12.1,
FTLP15, GADD45G, TAGAP, HLA-DRB2, TRAV12-3, IPO7P1, KRT10, RPL21P41, ELOCP32, HMGB1P18, RP11-154D3.1, IL2RB, SNRPEP7, AC090154.1, LSM3P3, IL18, HLA-DRB5, IL23A, TNFRSF18, RPL29P25, AL353898.1, RPL38P4, UBE2L4, ZCCHC10, CXCL8,
CYP2W1, HSPE1P7, CH17-472G23.2, RPL7P54, RP3-481F12.1, RPS8P6, SLC6A11, LY96, RP11-631M6.2, AC007881.4, AC013429.4, MRPS21P3, MICOS10P2, DSG3, DYNLL1P6, PLEK, RP11-270C12.3, AQP9, TMEM176B, DOK2, AL138479.3, CXCR3, ID2, ALOX5AP, RP11-34P1.2,
RP11-115D7.3, PIK3R5, SYF2, NR4A2, ZFAND2A, THAP2, CDC42P6, RGS13, RP1-72A23.3, RP11-262M14.2, RP11-112N19.1, ADA, IPMKP1, ATP2B1, PLAUR, RPL35P9, GZMH, RP11-108B14.4, CASP16P, MYL11, AP000687.1, ADGRG4, RP3-323K23.3, ELOCP18, CEP164P1,
TDP2, MAP4K1, GMPSP1, PRKCQ, RP11-569A2.2, CRIP1P4, RP11-25H11.1, FAM153A, OTOG, HLA-DRB3, BCRP3, CCL20, CRTAM, TMEM92, RP11-216N21.1, CD52, BICDL1, PDCD1, NINJ1, RP11-597G23.1, PADI4, EIF1P5, AC073325.2, RP11-206L10.8, COXFA4P2,
CELA2A, RP11-451M19.2, CLEC4A, RP3-403A15.1, RP11-402J7.2, AC006445.6, RP11-118F2.2, CTD-3141N22.1, RP11-307O1.1, HCAR2, TRBC1, RP3-437C15.1, S100A8, BEND2, PPIAP20, SDR16C6P, IGHVII-30-43, ERICH1, RP11-490D19.8, CTSG, RP13-483F6.2, RP5-1053E7.2, HCST, RP11-439K3.4, RP11-249C24.12,
PABPC1P3, AC073551.1, AP000347.4, CFHR1, GNG5P3, FUT6, CTB-31N19.4, LTB, AC093162.3, PTENP1, AC096649.1, ALK, RP11-328L11.1, RPS26P34, CYP2F1, MMP19, RPL21P107, MRPL37P1, NOP58, RP11-546B8.3, CH17-262O2.2, OFD1, S100A9, YWHAEP7, CTA-242H14.1,
RP11-425L10.1, AC104843.4, HLA-DRA, RP5-1189B24.1, RP11-23J18.1, IMMP1L, SMPD4P1, CPVL, OR8S1, TBCAP3, AC098828.3, HPGDS, TMEM210, RPL17P1, CFAP52, RP11-454H13.1, CYP2D7, AF277315.13, RPS4XP23, RPSAP50, RPS14P8, AC009302.2, NSRP1P1, HNRNPA1P3, ITGB7,
FOSB, RP11-692N5.2, RBM48, AL691477.1, GON7, RP11-466F5.3, CYCSP46, RP11-77K12.7, PINLYP, BPIFB1, RP11-478C6.4, APOOP5, SNX31, UBBP5, HIF1AP1, RP11-178C3.6, RP11-259P15.1, RP11-164N20.2, AC015977.5, RP11-162A23.5, CTLA4, RP11-104C4.6, FTH1P10, RPS23P8, CCR7,
HSPE1P18, CXorf65, RP11-666A8.11, CDH18, C10orf143, CLECL1, AC010150.1, KRASP1, RP11-33I11.3, FPR2, CCL15, TRAV13-1, EIF1B, CCRL2, RP11-640N20.1, ATP13A5, AC068831.11, ZNF101P2, RP11-161H23.8, RP11-537I16.2, SUMO1P1, TRAV26-1, TRBV14, IL27, RPL36AL,
TRAJ26, AC105052.1, RAD1P2, AC087651.2, RPL30P1, TRAJ53, HPCAL4, AC254995.1, CCNT2P1, KB-1410C5.4, OFD1P13Y, RPL21P40, RP11-331G2.6, AC011816.1, FXYD7, OR5K2, PABPC1P5, EIF1P4, CD1C, CYCSP55, TSPAN32, H2BW1, RFPL2, RPL23AP58, RP11-91I11.1
